Compound: LINTITRIPT
Species: Homo sapiens
Database: DGIdb

Targets (4):
- CCKAR (cholecystokinin A receptor): inhibitor; GuideToPharmacology
- NFE2L2 (NFE2 like bZIP transcription factor 2): DTC
- USP1 (ubiquitin specific peptidase 1): DTC
- VDR (vitamin D receptor): DTC
